regulation of transmembrane transporter activity
Homo sapiens, Harmonizome dataset GO Biological Process Annotations 2025

Any process that modulates the frequency, rate or extent of transmembrane transporter activity. (Gene Ontology, GO_0022898)

Link: http://amigo.geneontology.org/amigo/term/GO:0022898
Set type: biological process
Association: gene-biological process associations from curated gene annotations
Measurement: association by literature curation

Genes (10):
ACE2 AHCYL1 BCL2 CLTRN INS LONP1 OSR1 PPIF RIPK1 STK39
